# grk1

Organism: Homo sapiens
Source: Harmonizome dataset GeneRIF Biological Term Annotations
Set type: biological term
Association: gene-biological term associations from literature-supported statements describing functions of genes
Measurement: association by literature curation

G protein-coupled receptor kinase 1. This gene encodes a member of the guanine nucleotide-binding protein (G protein)-coupled receptor kinase subfamily of the Ser/Thr protein kinase family. The protein phosphorylates rhodopsin and initiates its deactivation. Defects in GRK1 are known to cause Oguchi disease 2 (also known as stationary night blindness Oguchi type-2). [provided by RefSeq, Jul 2008] (NCBI Entrez Gene Database, 6011)

Genes (3):
- GRK7 (G protein-coupled receptor kinase 7)
- GRK1 (G protein-coupled receptor kinase 1)
- RCVRN (recoverin)
